Disease: autosomal recessive nonsyndromic deafness 110
Species: Rattus norvegicus
Database: Alliance of Genome Resources disease annotations
Description: An autosomal recessive nonsyndromic deafness characterized by prelingual, bilateral hearing loss that has material basis in homozygous or compound heterozygous mutation in the COCH gene on chromosome 14q12.
Identifier: DOID:0111644
Synonyms: autosomal recessive deafness-110; DFNB110; HEARING LOSS, AUTOSOMAL RECESSIVE 110
Parent terms: is a autosomal recessive nonsyndromic deafness
Evidence codes: IEA electronic annotation

Associated genes (1):
- Coch (cochlin): implicated via orthology, IEA based on COCH (Hsa)
